Organism: Arabidopsis thaliana
Source: Gene Ontology annotations
Aspect: biological process
Evidence codes: IBA biological aspect of ancestor; IDA direct assay; IEA electronic annotation; IEP expression pattern; IGI genetic interaction; IMP mutant phenotype; IPI physical interaction; ISS sequence or structural similarity; TAS traceable author statement

Genes annotated directly (227):
- ABF1: acts upstream of or within, IDA PMID:10636868 | involved in, IEA
- ABF2: acts upstream of or within, IDA PMID:11005831; IDA PMID:16463099; IDA PMID:19207209 | involved in, IEA
- ABF3: acts upstream of or within, IDA PMID:10636868 | involved in, IEA
- ABF4: acts upstream of or within, IDA PMID:10636868; IDA PMID:11005831; IDA PMID:27373216 | involved in, IEA
- ABI3: acts upstream of or within, IDA PMID:16463099; IDA PMID:19482916
- ABI4: acts upstream of or within, IDA PMID:19482916 | involved in, IBA
- ABI5: acts upstream of or within, IDA PMID:16463099; IDA PMID:19207209 | involved in, IEA
- AGL15: involved in, IGI with GA2OX6 PMID:12743119; IDA PMID:19269998
- AGL20: involved in, IEP PMID:18339670
- AGL24: involved in, IEP PMID:18339670
- AHBP-1B: acts upstream of or within, IDA PMID:12084833 | involved in, IDA PMID:17172357
- AP1: acts upstream of or within, IDA PMID:11206550
- APL: acts upstream of or within, IEP PMID:25081480 | involved in, IBA
- APRR2: involved in, IEA; IBA
- ARP (apurinic endonuclease-redox protein): acts upstream of or within, TAS PMID:7512729
- ASML2 (activator of spomin::LUC2): acts upstream of or within, IDA PMID:15960623
- AT1G44810: acts upstream of or within, IDA PMID:27768815
- AT1G44830: acts upstream of or within, IDA PMID:27445230 | involved in, IBA
- AT1G61660: acts upstream of or within, IDA PMID:25827016
- AT1G66810: acts upstream of or within, IDA PMID:25228083
- AT2G01710: involved in, IDA PMID:30589221
- AT2G02160: acts upstream of or within, IDA PMID:26858286
- AT2G16365: acts upstream of or within, IMP PMID:22383539 | involved in, IBA
- AT2G18490: acts upstream of or within, IDA PMID:26970019
- AT3G05700: acts upstream of or within, IDA PMID:25218132 | involved in, IBA
- AT3G45260: involved in, IDA PMID:24821766
- AT3G56290: acts upstream of or within, IMP PMID:22383539
- AT3G58000: involved in, IDA PMID:38629459
- AT5G08050: acts upstream of or within, IMP PMID:22383539
- AT5G08520: involved in, IDA PMID:26243618
- AT5G28300: acts upstream of or within, IDA PMID:22325890
- AT5G43410: acts upstream of or within, IDA PMID:26635862
- AT5G61590: acts upstream of or within, IDA PMID:24692420
- AT5G64220: acts upstream of or within, IMP PMID:25627216 | involved in, IEA
- AT5G65590: acts upstream of or within, IDA PMID:23453954
- ATAF2: involved in, IDA PMID:22965747
- ATDOF4.2: acts upstream of or within, IDA PMID:23095045
- AtMYB103: acts upstream of or within, IDA PMID:18952777
- BBX16: acts upstream of or within, IMP PMID:23314820
- BET10: involved in, IDA PMID:15316289
- bZIP1: acts upstream of or within, IDA PMID:21938515 | involved in, IBA
- bZIP16: acts upstream of or within, IDA PMID:18315949
- BZIP17: acts upstream of or within, IDA PMID:17662035
- BZIP25: involved in, IDA PMID:12657652
- BZIP34: acts upstream of or within, IDA PMID:17719007 | involved in, IBA; IEA
- BZIP53: involved in, IDA PMID:12657652; IBA
- BZIP61: acts upstream of or within, IDA PMID:17719007 | involved in, IBA; IEA
- BZO2H1: involved in, IDA PMID:12657652
- CBF1: acts upstream of or within, IDA PMID:9023378
- CCA1: acts upstream of or within, IMP PMID:9144958
- CIP7 (COP1-interacting protein 7): acts upstream of or within, IMP PMID:9668129 | involved in, IBA
- CRB: involved in, IMP PMID:19067181
- CSP41A: involved in, IMP PMID:19067181
- DI19: acts upstream of or within, IDA PMID:23404561 | involved in, IBA
- DOF4.4: acts upstream of or within, IDA PMID:23095045
- DOF4.7: acts upstream of or within, IDA PMID:20466844
- DPBF2: acts upstream of or within, IDA PMID:19207209 | involved in, IEA
- DREB19 (Integrase-type DNA-binding superfamily protein): acts upstream of or within, IDA PMID:21069430 | involved in, IBA
- DREB26: acts upstream of or within, IDA PMID:21069430 | involved in, IBA
- DREB2A: involved in, IDA PMID:25490919; IBA
- DUO1: involved in, IMP PMID:19300502; IMP PMID:21285328; IMP PMID:24876252
- E2F1: involved in, IDA PMID:11669580
- E2F3: involved in, IDA PMID:11669580; IDA PMID:11862494
- EBP: acts upstream of or within, IDA PMID:15980186
- EICBP.B: acts upstream of or within, IDA PMID:19270186 | involved in, IDA PMID:11925432; IEA
- ELF8: acts upstream of or within, IMP PMID:15472079
- ERF-1: acts upstream of or within, IDA PMID:10715325
- ERF104: acts upstream of or within, IDA PMID:19416906
- ERF110: acts upstream of or within, IMP PMID:23188807
- ERF2: acts upstream of or within, IDA PMID:10715325; IMP PMID:16183832
- ERF5: acts upstream of or within, IDA PMID:10715325
- ERF53: involved in, IDA PMID:23625358
- ERF71: involved in, IDA PMID:21946064
- ERF73: involved in, IDA PMID:24728113; IDA PMID:32977426
- ESK1 (trichome birefringence-like protein (DUF828)): acts upstream of or within, IEP PMID:9636231
- FAR1: acts upstream of or within, IDA PMID:18715961
- FD: acts upstream of or within, IMP PMID:16099980 | involved in, IEA
- FHY1: acts upstream of or within, IDA PMID:11726703 | involved in, IDA PMID:25071219
- FHY3: acts upstream of or within, IDA PMID:18715961
- FMA: acts upstream of or within, IDA PMID:17088607 | involved in, IBA
- GAPC1: involved in, IMP PMID:32651385
- GAPC2: involved in, IMP PMID:32651385
- GBF6: involved in, IDA PMID:15047879; IBA
- GLK2: acts upstream of or within, IDA PMID:11828027; IMP PMID:19376934 | involved in, IEA; IBA
- GPRI1: acts upstream of or within, IDA PMID:11828027; IMP PMID:19376934 | involved in, IEA; IBA
- GRL: acts upstream of or within, IDA PMID:15296760
- HAG1: acts upstream of or within, TAS PMID:11266554
- HAT3.1: acts upstream of or within, IDA PMID:10982874 | involved in, IEA
- HB-1: acts upstream of or within, IDA PMID:16055682; IDA PMID:8535134 | involved in, IBA; IEA
- HB-12: acts upstream of or within, IDA PMID:16055682 | involved in, IBA; IEA
- HB-7: acts upstream of or within, IDA PMID:16055682 | involved in, IBA; IEA
- HB16: acts upstream of or within, IDA PMID:16055682 | involved in, IBA; IEA
- HB23: acts upstream of or within, IEP PMID:29686058
- HB33: acts upstream of or within, IDA PMID:21059647
- HB5: acts upstream of or within, IDA PMID:16055682 | involved in, IBA; IEA
- HB51: acts upstream of or within, IGI with LFY PMID:16554366 | involved in, IBA
- HB6: acts upstream of or within, IDA PMID:16055682 | involved in, IBA; IEA
- HCA2: acts upstream of or within, IDA PMID:19915089 | involved in, IBA
- HEC1 (basic helix-loop-helix (bHLH) DNA-binding superfamily protein): acts upstream of or within, IPI with PIN1 PMID:26293302
- HSF A4A: acts upstream of or within, IDA PMID:24676858
- HSFA2: acts upstream of or within, IDA PMID:19352026 | involved in, IDA PMID:20521085; IDA PMID:30778176; IMP PMID:30778176
- ICE1 (basic helix-loop-helix (bHLH) DNA-binding superfamily protein): acts upstream of or within, IDA PMID:12672693
- IDD4: involved in, IDA PMID:24821766
- IDD5 (indeterminate(ID)-domain 5): involved in, IDA PMID:24821766
- IMB1: involved in, IMP PMID:12969431
- JKD: involved in, IDA PMID:24821766
- KNATM: acts upstream of or within, IDA PMID:18398054 | involved in, IBA
- LAF1: acts upstream of or within, IDA PMID:11581165 | involved in, IEA
- LBD13: acts upstream of or within, IDA PMID:30627888
- LBD16: involved in, IDA PMID:22974309; IBA
- LBD18: involved in, IDA PMID:22974309; IBA
- LEC1: acts upstream of or within, IMP PMID:18689444; IDA PMID:19207209 | involved in, IEA
- LEC2: acts upstream of or within, IDA PMID:16492731
- LHW (transcription factor-like protein): acts upstream of or within, IDA PMID:17626058
- LIF2: involved in, IDA PMID:27495811
- LSU2: acts upstream of or within, IMP PMID:22383539 | involved in, IBA
- LUH: involved in, IDA PMID:21518777
- MAPKKK14: acts upstream of or within, IMP PMID:22383539
- MBF1A: acts upstream of or within, TAS PMID:14988493
- MBF1B: acts upstream of or within, TAS PMID:14988493
- MBF1C: acts upstream of or within, TAS PMID:14988493
- MGP: involved in, IDA PMID:24821766
- MKK9: acts upstream of or within, IEP PMID:18693252
- MS1: involved in, IMP PMID:18032630
- MYB101: acts upstream of or within, IMP PMID:20699403 | involved in, IDA PMID:24278028; IDA PMID:25268707; IEA
- MYB115: involved in, IDA PMID:27681170
- MYB118: acts upstream of or within, IDA PMID:19066902 | involved in, IMP PMID:25194028; IDA PMID:27681170
- MYB12: acts upstream of or within, IDA PMID:15923334 | involved in, IEA
- MYB120: involved in, IDA PMID:24278028; IEA
- MYB121 (myb domain protein 121): involved in, IDA PMID:35631794
- MYB14: involved in, IDA PMID:24415840
- MYB2: acts upstream of or within, IDA PMID:23154535; IDA PMID:9011094
- MYB20: acts upstream of or within, IDA PMID:31871072
- MYB305: involved in, IDA PMID:35631794
- MYB33: acts upstream of or within, IMP PMID:20699403 | involved in, IEA
- MYB34: acts upstream of or within, IMP PMID:9576939
- MYB36: involved in, IDA PMID:26124109; IMP PMID:26124109; IDA PMID:26371322
- MYB39: acts upstream of or within, IDA PMID:32027440
- MYB3R-4: involved in, IMP PMID:17287251; IMP PMID:21862669
- MYB42: acts upstream of or within, IDA PMID:31871072
- MYB43: acts upstream of or within, IDA PMID:31871072
- MYB46: acts upstream of or within, IDA PMID:22197883; IDA PMID:26011122 | involved in, IEA
- MYB56: acts upstream of or within, IDA PMID:24981610
- MYB58: acts upstream of or within, IDA PMID:19122102 | involved in, IEA
- MYB63: acts upstream of or within, IDA PMID:19122102 | involved in, IEA
- MYB65: acts upstream of or within, IMP PMID:20699403 | involved in, IEA
- MYB66: acts upstream of or within, IMP PMID:10589676
- MYB69: acts upstream of or within, IDA PMID:18952777
- MYB79 (myb domain protein 79): involved in, IDA PMID:35631794
- MYB82: acts upstream of or within, IDA PMID:24803498
- MYB83: acts upstream of or within, IDA PMID:22197883 | involved in, IEA
- MYB85: acts upstream of or within, IDA PMID:18952777; IDA PMID:31871072
- MYB94: involved in, IMP PMID:25305760
- MYB96: involved in, IMP PMID:21398568
- MYB97: involved in, IDA PMID:24278028; IEA
- MYC2: acts upstream of or within, IDA PMID:21321051; IDA PMID:9368419
- MYC3: acts upstream of or within, IDA PMID:21321051
- MYC4: acts upstream of or within, IDA PMID:21321051
- NAC010: acts upstream of or within, IDA PMID:18952777 | involved in, IEA
- NAC012: acts upstream of or within, IDA PMID:17114348; IDA PMID:20935069 | involved in, IBA
- NAC015: involved in, IMP PMID:20197506; IBA
- NAC016: involved in, IMP PMID:23926065
- NAC017: acts upstream of or within, IMP PMID:30872424
- NAC032: acts upstream of or within, IDA PMID:31388054 | involved in, IDA PMID:27388337
- NAC053: acts upstream of or within, IDA PMID:22313226
- NAC066: acts upstream of or within, IDA PMID:18952777; IDA PMID:20935069 | involved in, IBA
- NAC069: acts upstream of or within, IDA PMID:21450938 | involved in, IBA
- NAC070: involved in, IMP PMID:20197506; IBA
- NAC073: acts upstream of or within, IDA PMID:18952777 | involved in, IEA
- NAC074: acts upstream of or within, IDA PMID:29808023
- NAC075: involved in, IDA PMID:25265867; IDA PMID:25535195; IEA
- NAC089: acts upstream of or within, IDA PMID:21046321 | involved in, IBA
- NAC101 (NAC-domain protein 101): acts upstream of or within, IDA PMID:18952777; IDA PMID:20935069 | involved in, IBA
- NAC2: acts upstream of or within, IDA PMID:19887540
- NAC6 (NAC domain containing protein 6): acts upstream of or within, IDA PMID:29808023
- NF-YA2: involved in, IDA PMID:25490919
- NF-YB3: involved in, IDA PMID:25490919
- NF-YB6: acts upstream of or within, IDA PMID:19207209 | involved in, IEA
- NF-YC1: acts upstream of or within, IDA PMID:19207209
- NF-YC10: involved in, IDA PMID:25490919; IMP PMID:25490919; IMP PMID:32651385
- NF-YC2: acts upstream of or within, IDA PMID:19207209
- NFXL2: acts upstream of or within, IMP PMID:21300918
- NPH4: acts upstream of or within, IMP PMID:15923351
- NPR1: acts upstream of or within, IDA PMID:17172357 | involved in, IDA PMID:17172357
- NST1: acts upstream of or within, IDA PMID:18952777; IDA PMID:20935069 | involved in, IBA
- NTL8: acts upstream of or within, IDA PMID:28649093 | involved in, IBA
- NTM1: acts upstream of or within, IDA PMID:17098812 | involved in, IBA
- NUC: acts upstream of or within, IDA PMID:21265895 | involved in, IDA PMID:25929516
- OBP1: acts upstream of or within, TAS PMID:10758484
- OBP3: acts upstream of or within, IEP PMID:12887587
- OTLD1: involved in, IMP PMID:28703681
- PC-MYB1: involved in, IMP PMID:17287251; IMP PMID:21862669
- PFT1: acts upstream of or within, IMP PMID:12815435; IMP PMID:19671879
- PRHA: acts upstream of or within, IDA PMID:10982874 | involved in, IEA
- PRMT4B: involved in, IMP PMID:27676073
- PTAC12: acts upstream of or within, IMP PMID:16326926 | acts upstream of or within positive effect, IMP PMID:25944101 | involved in, IMP PMID:30635559; IBA
- PTAC2: acts upstream of or within, IMP PMID:16326926
- PTAC6: acts upstream of or within, IMP PMID:16326926
- PTM: acts upstream of or within, IDA PMID:21934661 | involved in, IBA
- RAP2.1: acts upstream of or within, IDA PMID:20230648
- RAP2.6: acts upstream of or within, IDA PMID:20193749; IDA PMID:21069430; IMP PMID:22383539
- Rap2.6L: acts upstream of or within, IDA PMID:21069430
- RD26: acts upstream of or within, IDA PMID:15341629
- RGA1: involved in, IDA PMID:24821766
- RSL4: acts upstream of or within, IMP PMID:20139979
- SCL14: acts upstream of or within, IMP PMID:18984675
- SIGE: acts upstream of or within, IMP PMID:22383539
- SIGF: acts upstream of or within, IMP PMID:15807777
- SKIP: acts upstream of or within, IDA PMID:19765229
- SPL10: acts upstream of or within, IDA PMID:19880401
- SPL14: acts upstream of or within, IDA PMID:15703061
- STY1: acts upstream of or within, IDA PMID:20154152 | involved in, IBA
- TCP14: involved in, IDA PMID:31604812
- TINY2: acts upstream of or within, IDA PMID:16053711 | involved in, IBA
- TOR: involved in, IMP PMID:21266656
- VIP5: acts upstream of or within, IMP PMID:15472079
- VND7 (vascular related NAC-domain protein 7): acts upstream of or within, IDA PMID:18445131; IDA PMID:18952777; IDA PMID:20935069 | involved in, IBA
- VOZ1: acts upstream of or within, IDA PMID:15295067 | involved in, IBA
- VOZ2: acts upstream of or within, IDA PMID:15295067 | involved in, IBA
- WRKY13: acts upstream of or within, IMP PMID:26025534
- WRKY20: acts upstream of or within, IDA PMID:21193575
- WRKY48: acts upstream of or within, IDA PMID:19825553
- WRKY53: acts upstream of or within, IDA PMID:15604721
- WRKY71: acts upstream of or within, IDA PMID:26643131
- YY1: acts upstream of or within, IDA PMID:26961720 | involved in, IEA
- ZAP1: acts upstream of or within, IDA PMID:8972846
- ZFHD1: acts upstream of or within, IDA PMID:17233795

Genes annotated directly: involved in, IEA (96):
- ADA2A (ADA2 2A)
- ADA2B (ADA2 2B)
- AN3 (SSXT family protein)
- AREB3 (ABA-responsive element binding protein 3)
- AS2 (Lateral organ boundaries (LOB) domain family protein)
- ASL1 (ASYMMETRIC LEAVES 2-like 1)
- ASL5 (Lateral organ boundaries (LOB) domain family protein)
- ASL9 (ASYMMETRIC LEAVES 2-like 9)
- AT1G15770 (mediator of RNA polymerase II transcription subunit)
- AT1G15772 (mediator of RNA polymerase II transcription subunit)
- AT1G15790 (mediator of RNA polymerase II transcription subunit 15a-like protein)
- AT1G20640 (Plant regulator RWP-RK family protein)
- AT1G62970 (Chaperone DnaJ-domain superfamily protein)
- AT1G64530 (Plant regulator RWP-RK family protein)
- AT1G69170 (Squamosa promoter-binding protein-like (SBP domain) transcription factor family protein)
- AT1G76350 (Plant regulator RWP-RK family protein)
- AT1G76580 (Squamosa promoter-binding protein-like (SBP domain) transcription factor family protein)
- AT2G10440 (mediator of RNA polymerase II transcription subunit)
- AT2G14045 (c-Myc-binding protein)
- AT2G17150 (Plant regulator RWP-RK family protein)
- AT2G24530 (transcriptional regulator of RNA polII, SAGA, subunit)
- AT2G43500 (Plant regulator RWP-RK family protein)
- AT3G09180 (mediator of RNA polymerase II transcription subunit)
- AT3G25910 (MAP kinase kinase kinase, putative (DUF1644))
- AT3G27100 (transcription/mRNA export factor)
- AT3G59580 (Plant regulator RWP-RK family protein)
- AT4G09070 (TATA-binding related factor (TRF) of subunit 20 of Mediator complex)
- AT4G31440 (transcriptional regulator of RNA polII, SAGA, subunit)
- AT4G33890 (transcriptional regulator of RNA polII, SAGA, subunit)
- AT4G35270 (Plant regulator RWP-RK family protein)
- AT4G38340 (Plant regulator RWP-RK family protein)
- AT5G15060 (Lateral organ boundaries (LOB) domain family protein)
- AT5G23280 (TCP family transcription factor)
- AT5G42910 (Basic-leucine zipper (bZIP) transcription factor family protein)
- AT5G44080 (Basic-leucine zipper (bZIP) transcription factor family protein)
- AT5G67410 (transcriptional regulator of RNA polII, SAGA, subunit)
- BME3 (Plant-specific GATA-type zinc finger transcription factor family protein)
- BZIP27 (basic region/leucine zipper motif 27)
- EEL (Basic-leucine zipper (bZIP) transcription factor family protein)
- GATA12 (GATA transcription factor 12)
- GATA2 (GATA transcription factor 2)
- GATA3 (GATA transcription factor 3)
- GATA4 (GATA transcription factor 4)
- GATA5 (GATA transcription factor 5)
- GATA6 (GATA transcription factor 6)
- GATA7 (GATA transcription factor 7)
- GATA9 (GATA transcription factor 9)
- GBF4 (G-box binding factor 4)
- GIF2 (GRF1-interacting factor 2)
- GIF3 (GRF1-interacting factor 3)
- GIP1
- LBD1 (LOB domain-containing protein 1)
- LBD10 (LOB domain-containing protein 10)
- LBD11 (LOB domain-containing protein 11)
- LBD15 (LOB domain-containing protein 15)
- LBD2 (LOB domain-containing protein 2)
- LBD21 (LOB domain-containing protein 21)
- LBD22 (LOB domain-containing protein 22)
- LBD23 (LOB domain-containing protein 23)
- LBD24 (LOB domain-containing protein 24)
- LBD25 (LOB domain-containing protein 25)
- LBD26 (LOB domain-containing protein 26)
- LBD27 (LOB domain-containing protein 27)
- LBD28 (LOB domain-containing protein 28)
- LBD32 (LOB domain-containing protein 32)
- LBD35 (LOB domain-containing protein 35)
- LBD4 (LOB domain-containing protein 4)
- LBD5 (LOB domain-containing protein 5)
- LBD7 (LOB domain-containing protein 7)
- LBD8 (LOB domain-containing protein 8)
- LBD9 (LOB domain-containing protein 9)
- LOB (Lateral organ boundaries (LOB) domain family protein)
- MED6 (RNA polymerase transcriptional regulation mediator-like protein)
- MYB19 (myb domain protein 19)
- MYB45 (myb domain protein 45)
- NAC099 (NAC domain containing protein 99)
- NLP7 (NIN like protein 7)
- NRB4 (mediator of RNA polymerase II transcription subunit 15a-like protein)
- SPL1 (squamosa promoter binding protein-like 1)
- SPL11 (squamosa promoter-like 11)
- SPL12 (squamosa promoter-binding protein-like 12)
- SPL13A (Squamosa promoter-binding protein-like (SBP domain) transcription factor family protein)
- SPL13B (Squamosa promoter-binding protein-like (SBP domain) transcription factor family protein)
- SPL15 (squamosa promoter binding protein-like 15)
- SPL2
- SPL3 (squamosa promoter binding protein-like 3)
- SPL4 (squamosa promoter binding protein-like 4)
- SPL5 (squamosa promoter binding protein-like 5)
- SPL7 (squamosa promoter binding protein-like 7)
- SPL8 (squamosa promoter binding protein-like 8)
- SPL9 (squamosa promoter binding protein-like 9)
- TAF6B (TBP-ASSOCIATED FACTOR 6B)
- TAFII21 (TATA binding protein associated factor 21kDa subunit)
- TAFII59 (TATA BOX ASSOCIATED FACTOR II 59)
- TCP4 (TCP family transcription factor 4)
- TIP (TCV-interacting protein)

Genes annotated directly: involved in, IBA (67):
- ASL15 (Lateral organ boundaries (LOB) domain family protein)
- AT1G02990 (uncharacterized protein)
- AT1G35660 (erythroid differentiation factor-like protein)
- AT1G75490 (Integrase-type DNA-binding superfamily protein)
- AT1G77640 (Integrase-type DNA-binding superfamily protein)
- AT2G40350 (Integrase-type DNA-binding superfamily protein)
- AT3G03460 (mediator of RNA polymerase II transcription subunit-like protein)
- AT3G12730 (Homeodomain-like superfamily protein)
- AT3G57600 (Integrase-type DNA-binding superfamily protein)
- AT3G62900 (CW-type Zinc Finger)
- AT4G14270 (polyadenylate-binding protein interacting protein)
- AT4G34550 (F-box protein)
- AT5G10120 (Ethylene insensitive 3 family protein)
- AT5G11680 (classical AGP protein)
- AT5G17510 (mediator of RNA polymerase II transcription subunit-like protein)
- AT5G18450 (Integrase-type DNA-binding superfamily protein)
- AT5G22760 (PHD finger family protein)
- AT5G26990 (Drought-responsive family protein)
- AT5G65100 (Ethylene insensitive 3 family protein)
- ATHB13 (Homeobox-leucine zipper protein family)
- AtHB23 (homeobox protein 23)
- ATHB54 (Homeobox-leucine zipper protein family)
- bZIP2 (basic leucine-zipper 2)
- bZIP4 (basic leucine-zipper 4)
- bZIP44 (basic leucine-zipper 44)
- bZIP6 (basic leucine-zipper 6)
- bZIP7 (basic leucine-zipper 7)
- DREB2B (DRE/CRT-binding protein 2B)
- DREB2C (Integrase-type DNA-binding superfamily protein)
- EIL1 (ETHYLENE-INSENSITIVE3-like 1)
- EIL2 (ETHYLENE-INSENSITIVE3-like 2)
- EIL3 (ETHYLENE-INSENSITIVE3-like 3)
- EIN3 (Ethylene insensitive 3 family protein)
- ERD15 (dehydration-induced protein (ERD15))
- ESE2 (Integrase-type DNA-binding superfamily protein)
- HB-3
- HB20 (homeobox protein 20)
- HB21 (homeobox protein 21)
- HB22 (homeobox protein 22)
- HB40 (homeobox protein 40)
- HB52 (homeobox protein 52)
- HB53 (homeobox 53)
- JLO (Lateral organ boundaries (LOB) domain family protein)
- LBD14 (LOB domain-containing protein 14)
- LBD19 (LOB domain-containing protein 19)
- LBD20 (LOB domain-containing protein 20)
- LBD29 (lateral organ boundaries-domain 29)
- LBD31 (LOB domain-containing protein 31)
- LBD33 (LOB domain-containing protein 33)
- LFR (ARM repeat superfamily protein)
- LRP1 (Lateral root primordium (LRP) protein-like protein)
- LSU1 (response to low sulfur 1)
- LSU3 (response to low sulfur 3)
- LSU4 (response to low sulfur 4)
- MUTE (basic helix-loop-helix (bHLH) DNA-binding superfamily protein)
- NAC060 (NAC domain containing protein 60)
- NAC067 (NAC domain containing protein 67)
- SHI (Lateral root primordium (LRP) protein-like protein)
- SPCH (basic helix-loop-helix (bHLH) DNA-binding superfamily protein)
- SRS3 (SHI-related sequence3)
- SRS4 (SHI-related sequence 4)
- SRS5 (SHI-related sequence 5)
- SRS6 (SHI-related sequence 6)
- SRS7 (SHI-related sequence 7)
- SRS8 (SHI-related sequence 8)
- STY2 (Lateral root primordium (LRP) protein-like protein)
- tny (Integrase-type DNA-binding superfamily protein)

Genes annotated directly: involved in, ISS (4):
AT2G24550 AT5G24890 AT4G31510 FHL

Shown not to apply (2):
- DOF4.3 (Dof-type zinc finger domain-containing protein): involved in, IDA PMID:23095045
- HB21 : involved in, IDA PMID:17233795

Complexes and other annotated entities (1):
- TGA2-NPR1 complex: involved in, IDA PMID:17172357

Further genes annotated to more specific terms (188):
AGL96, CHR1, AT2G22370, miPEP160b, AG, AT1G17310, miPEP165a, AGL65, AT3G06530, AGL80, miPEP164a, STK, AGL6, IBS1, AGL98, AGL94, AGL43, AT4G11930, AGL81, AT3G01085, AT5G45190, AT5G03220, AGL36, AT3G05050, NF-YB7,
BRM, AGL93, AT4G39160, AT5G55690, AGL77, CHR11, NF-YB8, TT16, CYCT1;3, ATCHR12, AT1G60700, SEP2, AT1G33770, AGL56, AGL30, AT5G48630, KELP, AT5G27810, NF-YB10, AGL59, CYCT1;4, AGL66, HAC2, AGL64, HDG2,
SWA1, AGL92, AGL21, SVP, AP3, AGL14, GAI, AT4G18905, emb1967, AT5G59830, HYH, AT4G36590, AT4G18900, NF-YB1, AT3G05860, AT5G13660, HAC12, AGL28, AGL90, RVE8, AGL50, NF-YB5, ORG1, AT1G54610, AGL33,
AT1G75530, AGL83, SEP4, AT1G64490, AGL51, AT1G53050, PI, CDKC;1, AT2G28230, AT5G27944, AGL99, AGL97, SLK3, AT1G48150, AT5G26865, MAF4, SUVH1, AGL75, AT5G38620, AGL104, AT1G54440, AT4G38065, KIWI, AT5G42060, AGL54,
AGL12, AT5G03500, SEU, AT5G48640, AGL76, AT4G11940, AT1G03740, AGL44, AGL71, AGL55, AT1G57700, AT4G10010, AGL19, GCT, AGL86, AGL79, cdc2cAt, AT1G45000, AT5G64730, CYCT1;2, AGL13, AGL48, EIP9, AT1G09600, AGL49,
AGL38, SLK1, AGL103, AT5G44290, AGL58, NF-YB2, AT2G37520, AT3G53680, AT4G35370, HAC4, SHP1, CHR23, AT1G72350, AT5G09240, CAL, AT5G49420, MED19A, ETL1, SYD, AGL62, CYCT1;1, HY5, AT2G27980, SHP2, AT1G26370,
CHR17, AGL46, AGL16, AGL82, HAC1, RPT4A, AGL8, AGL17, AT4G22940, SEP1, AGL31, AT1G74330, AGL89, AGL34, AT1G71530, FLC, AGL72, AGL87, NF-YB4, AGL42, PHP, PHE1, TCP2, SEP3, AGL53,
AT5G19480, GOA, RAP74, SLK2, miPEP319a, AT5G09540, AGL61, AGL18, AGL39, HAC5, AGL102, CDKC2, MNP

GO term: positive regulation of DNA-templated transcription
Any process that activates or increases the frequency, rate or extent of cellular DNA-templated transcription.
Identifier: GO:0045893
Synonyms: positive regulation of cellular transcription, DNA-dependent; positive regulation of transcription, DNA-dependent; positive regulation of transcription, DNA-templated; up regulation of transcription, DNA-dependent; up-regulation of transcription, DNA-dependent; upregulation of transcription, DNA-dependent
Parent terms: is a regulation of DNA-templated transcription; is a positive regulation of RNA biosynthetic process
Regulates: positively regulates DNA-templated transcription
Child terms with annotated genes: positive regulation of DNA-templated transcription, elongation (25); positive regulation of transcription by RNA polymerase I (6); positive regulation of transcription by RNA polymerase II (189); positive regulation of transcription by RNA polymerase III (1); positive regulation of miRNA transcription (5); positive regulation of transcription by RNA polymerase V (1); positive regulation of DNA-templated transcription initiation (11)
